GO term: lysyl-tRNA aminoacylation
Species: Xenopus tropicalis
Database: Gene Ontology annotations
Description: The process of coupling lysine to lysyl-tRNA, catalyzed by lysyl-tRNA synthetase. The lysyl-tRNA synthetase is a class-II synthetase. The activated amino acid is transferred to the 3'-OH group of a lysine-accetping tRNA.
Identifier: GO:0006430
Parent terms: is a tRNA aminoacylation for protein translation
Aspect: biological process
Evidence codes: IBA biological aspect of ancestor; IEA electronic annotation

Genes annotated directly (1):
- kars1 (lysyl-tRNA synthetase 1): acts upstream of or within, IEA | involved in, IBA
